Compound: SERATRODAST
Species: Homo sapiens
Database: Probes & Drugs

Targets (5):
- PDE3A (phosphodiesterase 3A): biochemical pActivity 4.6
- PDE4D (phosphodiesterase 4D): biochemical pActivity 4.66
- PTGS1 (prostaglandin-endoperoxide synthase 1): biochemical pActivity 5.94
- PTGS2 (prostaglandin-endoperoxide synthase 2): biochemical pActivity 5.89
- TBXA2R (thromboxane A2 receptor): antagonist; biochemical pActivity 6.86; drug target
